ZNF283 (zinc finger protein 283)
Homo sapiens, ChEA3 tissue library, fibroblast

Content: genes co-expressed with the factor in samples of this tissue

Co-expressed genes (300):
ELOCP33, ZNF431, AC016712.1, MPV17L, CYP1A2, FRMPD1, MS4A7, AC110926.4, RP11-270M14.1, MSH5, BCL2L14, LAT2, SHE, KRTAP9-6, CATSPERG, PRSS27, PLIN5, ZNF713, RP11-586D19.1, CYTH4, CREG2, HCAR1, HAMP, SPATA31A7, STMND1,
STAP2, AC009967.3, TMEM105, PRND, WFDC8, CTC-281F24.3, KCNG4, ZNF674, DUOX1, DCDC1, CCDC198, AK7, PSMD10P2, BNIP3P28, FBXW10, LRMDA, IAPP, AC092933.4, PIGR, MYO18A, RP11-382D8.5, ZNF347, PDILT, TBC1D30, AL353898.1,
SPN, HAP1, ZNF611, VSIG1, BRI3BP, TCF23, F2RL3, INGX, ZNF793, VAV1, AC005086.2, IKZF3, LINC03042, C2orf81, RP1L1, CA1, VENTXP4, RP11-307A17.2, MTCO1P25, ZC3H12D, ZNF157, YWHAQP5, CEACAM22P, RPS6KA5, RP3-499B10.3,
SLC35A3, PTPN3, RP11-77H9.1, CTB-159G17.3, CLEC3A, FCN1, AL645728.1, ZNF716, CYP4F3, ZNF665, AC069542.1, CCDC62, ZNF396, MPIG6B, CARD14, SYTL1, FAM221A, LRRC57, KCNJ11, APOBEC3A, DIRAS2, TSLIG3C, RP11-483G21.3, RDH13, ART3,
ATP1A4, FAM227A, ZNF724, RP5-1000K24.2, AL691477.1, KLC3, RP11-44D5.1, RP11-339B9.1, RPS6P20, RASSF6, ASB11, SLC19A3, FCRL2, CH17-60O17.11, IGHVII-44-2D, CA5A, CA6, AC093826.1, HMGB1P39, MYO1F, CTD-2542C24.2, PLEKHD1, CDC20B, CD22, ACBD7,
AL354828.2, RP5-1198O20.5, RP11-566K19.12, CCNB3P1, IGHVII-30-43, TMEM266, LRRC25, PRRG4, ACAP1, CLNK, CDH17, RP11-231P20.2, HYAL4, CLEC7A, CLN3, DNAAF1, RNF125, SLC26A8, SV2C, ZNF675, SVOP, ZNF440, CTD-2521M24.4, ODAPH, TMPRSS3,
C5AR1, CYP2B6, AC156455.2, CTD-2245F17.3, ZNF843, MYO15A, RP11-209M4.1, ANXA13, AGBL4, AC007347.1, TMEM145, AKAP5, IGHVII-20-3, KHDC1, PRR19, C2orf92, SLAMF6, NCMAP, YPEL1, SPATA6L, PKD1L2, NLRP12, DDX51, HSD17B13, ABHD1,
RPL29P25, NIBAN3, AGMAT, RSPH10B, RP11-551L14.4, BICDL1, BPIFB1, RCSD1, AC016582.2, SLC60A1, HOGA1, GRAMD4P3, RABL2B, P2RX5-TAX1BP3, NLRC3, AC090154.1, TERB1, HELB, GNG4, CHCHD5, RSPH10B2, SH2D3A, USP29, APOBEC3D, TNFRSF9,
AIPL1, SGK3, MEFV, RPL21P122, ZNF383, PABIR3, CD209, ARL11, FCAR, CRTAM, LCTL, NWD1, C2orf15, AC074019.2, SLC13A5, SMPD3, RPAIN, ABCA13, RHEX, FRRS1L, KLHL35, ANKRD44, CABP4, AUNIP, METTL2B,
CH507-9B2.9, HAVCR2, AARD, CYP3A43, CFAP97D1, RASL10B, SYNE4, MRLN, MAST1, CCDC30, CD96, NOS1, MAEL, ZNF844, TCERG1L, PTGES3L, FAM153B, GCNA, AC073657.1, PRAM1, NOTO, AACS, AC004824.1, AC004824.2, CEACAM1,
MKRN3, SLC25A16, CYP4B1, CCL22, KLRD1, CTXND1, ZBTB3, AGXT, Z97634.3, HSPD1P6, AP1S3, WDR73, CIBAR1P2, BRDT, MTND1P10, TFR2, GEMIN6, TNFSF14, ZNF506, ZNF169, FBXW12, MANSC1, PLA2G2C, ZNF785, CR1,
ODCP, AC025335.1, RASGRP3, PLA2G2D, AMD1P4, ELMO1, ZNF556, MRPS17P1, CAPS, CFAP107, CHST9, DIPK2B, SIRPB2, LY9, SPIRE2, SULT2A1, CYP2B7P, CTD-2206N4.4, GINS4, NECTIN4-AS1, FRMPD3, OSGEP, AC004953.1, KCNK3, ASB18
